# Hydromorphone Action Pathway

Organism: Homo sapiens
Source: PathWhiz, Enrichment Map gene sets

Genes (30):
ADRA1A, ATP1A1, ATP1A2, ATP1A3, ATP1A4, ATP1B1, ATP1B2, ATP1B3, ATP1B4, CACNA1A, CACNA2D2, CACNB1, CHRNA4, CHRNB2, DRD1, FXYD2, GRIN1, GRIN2A, GRIN3A, HTR1A, KCND2, KCNIP2, OPRM1, PCSK2, POMC,
SCN10A, SCN1B, SLC6A2, SLC6A3, SLC6A4

Identifier: PW000416
